ZNF568 (zinc finger protein 568)
Homo sapiens, ChEA3 tissue library, endocrine glands

Content: genes co-expressed with the factor in samples of this tissue

Co-expressed genes (300):
CDHR4, CNR2, ZNF382, TMEM78, PAAF1, ZNF716, KCNK6, LRRN4CL, RPGRIP1L, TMEM105, ABHD1, AC009967.3, RP5-1000K24.2, PEX26, KRT42P, AC005154.7, ZNF554, ZNF419, RASGRP3, TBX4, NIBAN3, PRORSD1P, ZNF766, GTF2IRD2, PGA3,
RHBG, CXCR2, PDCD6IPP2, TMC2, TFAP4, AC005251.3, SLC11A1, TDRD12, C16orf54, GHR, FCHO1, RP11-286N22.8, ST18, RSRC1, PTPN2, FGD5P1, DDX19A, MTND4LP30, TBR1, TTC7B, ABCC6, RP11-44D5.1, LHFPL5, TMEM266, LRRC37A5P,
SEZ6, PNPLA1, ZNF333, C2orf68, GLB1L3, PIH1D2, PLCXD1, CAPN12, ZNF556, AP006285.1, AP006285.2, CEACAM5, PDILT, C2CD3, CTD-2206N4.4, NBR2, CHST12, AC004953.1, FBXL8, ST20, TVP23A, ZNF70, COX7A2, AGBL5, DAAM1,
TIMM50, ZNF793, CDRT4, ZNF850, NDE1, HMGB1P8, IRAK4, TSPAN10, DNASE1, AGBL3, DRAXIN, PCDHB1, ZNF564, DOCK8-AS1, FBXO48, RP11-1348G14.1, CDH17, ZKSCAN3, SHH, LRRC36, AC022210.2, A2ML1, OLAH, COX5A, MTCO1P11,
TRAPPC4, PLEKHH2, RP5-1063M23.3, RPL21P18, TMEM212, RP11-613M5.2, RPS6P20, ZNF611, LRRC10, CA6, RASGRP4, RP11-713H12.1, MTND6P3, OLA1P3, FAUP1, GTPBP8, HOATZ, HNRNPA1P3, RPL7AP14, EML6, ODAD3, SNRPD1, RNFT2, UBE2Q2P1, FAM227A,
C11orf98, CENPK, ZBTB8B, ELMOD1, CHAD, PRAM1, TCAF2, RP11-339B9.1, FPR2, NRDE2, CCDC170, DISP2, MTCO1P40, SRPK3, RP11-267J23.1, POU2AF1, SCN2B, TBP, SLC25A16, SEC61G, XKR9, FBXL18, APOBEC3D, MPP4, CTB-50L17.14,
MYO15A, OST4, HRG, LDLRAD2, ZFP64, THEMIS, KRT26, ASMT, ELOB, COMMD1, RPS3AP46, RCSD1, RND1, CCN5, HMGN2P46, SFI1, SLC13A5, COX17, EFCAB11, RRN3P3, CYP4F30P, LCMT2, MPLKIP, MTATP6P2, XRRA1,
TCF23, TREX1, KCNJ6, RP5-1121H13.1, SFXN5, C5orf63, CSMD1, KARS1P3, ZNF280B, OR4L1, DACT3, AC006499.6, SERPINB13, MTND2P31, LSM6, UGT1A4, TP53AIP1, VIPR2, MRPS23, TMEM134, KIRREL2, ERCC4, DHX57, CDKL4, PGBD4,
ZNF3, ADH7, SCLY, MIOX, C1orf174, MDS2, AKR1B10, CD226, MYCBPAP, LRRD1, SLC60A2P1, NAT16, ZNF714, PTGR3, ZNF699, C5AR2, EEF1AKMT3, CTD-3088G3.8, AUNIP, POMP, INHBE, ZNF835, ALDH7A1, MAPKAPK5, MTCO2P29,
ADD2, CEP44, CCNI2, RP4-775C13.1, RP1-302D9.5, UBE2D4, GK5, RP11-496B10.1, PCDHGA6, RP11-577H5.5, CCDC15, RP11-1081K18.1, POMK, PRR20A, PRR20B, PRR20D, PRR20E, DEFB107B, AC011998.2, HES2, MTND1P24, CFAP263, AC005178.1, RP1-107N3.2, ARRB1,
MTATP6P7, RP11-229C3.4, CTC-788C1.2, OR2AS2P, RPS6KA5, RP11-492M19.3, POM121L13P, ARL2BPP8, MRPS21P7, ATP6V0E1P3, CPT1C, RBPJP7, RPL3P2, CYP2C58P, AC117490.2, MTND3P17, SLC20A1P2, RP11-11N6.1, PRSS58, OR4Q2, OR2T3, RP11-24P24.1, AC083939.1, IGKV3-31, MTND6P14,
RP1-281E18.1, RP1-91N13.1, RP11-932O9.3, OR4X7P, RP5-1046G13.2, OR1A1, USP27X, OR5G1P, CTD-2336O2.4, OR4A18P, RP11-19H6.1, RBM22P12, RPS26P5, OR4A48P, RP11-1252D15.1, RP11-627K11.5, OR4P4, SSU72L3, DUXAP6, RP11-56P9.8, KRT128P, RP11-814M22.2, WBP1LP11, OR4A11P, DAND5
